Organism: Homo sapiens
Source: Probes & Drugs

Targets (5):
- CACNA1C (calcium voltage-gated channel subunit alpha1 C): cellular pActivity 4.91
- CACNA1B (calcium voltage-gated channel subunit alpha1 B): blocker; biochemical pActivity 7.0; cellular pActivity 4.41; drug target
- CACNA1H (calcium voltage-gated channel subunit alpha1 H): cellular pActivity 4.35
- CACNB1 (calcium voltage-gated channel auxiliary subunit beta 1): cellular pActivity 4.91
- CACNA2D1 (calcium voltage-gated channel auxiliary subunit alpha2delta 1): cellular pActivity 4.91

Compound: Z-160
